# dorso-rostral cluster

Organism: Danio rerio
Source: Alliance of Genome Resources curated wild-type expression
Aspect: zebrafish anatomy

Early-forming telencephalic neural cluster.  Neurons of the dorso-rostral cluster (drc) extend axons to form the supra-optic tract (SOT) and the anterior commissure (AC).

Genes expressed here (24):
- scrt1a (scratch family zinc finger 1a): (Pharyngula:Prim-5, RNA in situ) PMID:21252910; (Segmentation:20-25 somites, RNA in situ) PMID:21252910
- dpysl2b (dihydropyrimidinase like 2b): (Segmentation:26+ somites, RNA in situ) PMID:16168718; (Segmentation:20-25 somites, RNA in situ) PMID:16168718; 1 more
- gria3a (glutamate ionotropic receptor AMPA type subunit 3a): (Pharyngula:Prim-5, RNA in situ) PMID:18224707
- ckbb (creatine kinase, brain b): (Pharyngula:Prim-5, RNA in situ) PMID:11731259
- robo3 (roundabout, axon guidance receptor, homolog 3 (Drosophila)): (Segmentation:26+ somites, RNA in situ) PMID:18061159
- gria4b (glutamate ionotropic receptor AMPA type subunit 4b): (Pharyngula:Prim-5, RNA in situ) PMID:18224707
- dnm1a (dynamin 1a): (Pharyngula:Prim-5, RNA in situ) PMID:37031448
- dcc (DCC netrin 1 receptor): (Segmentation:20-25 somites, RNA in situ) PMID:22606267; (Pharyngula:Prim-5, RNA in situ) PMID:11677060
- gria2b (glutamate ionotropic receptor AMPA type subunit 2b): (Pharyngula:Prim-5, RNA in situ) PMID:18224707
- nlgn2b (neuroligin 2b): (Pharyngula:Prim-5, RNA in situ) PMID:20063411
- lhx5 (LIM homeobox 5): (Segmentation:26+ somites, RNA in situ) PMID:22606267; (Pharyngula:Prim-25, RNA in situ) PMID:22606267; 1 more
- gria2a (glutamate ionotropic receptor AMPA type subunit 2a): (Pharyngula:Prim-5, RNA in situ) PMID:18224707
- rab33ba (RAB33B, member RAS oncogene family a): (Pharyngula:Prim-5, RNA in situ) PMID:30755680; (Pharyngula:Prim-25, RNA in situ) PMID:30755680
- nlgn4xa (neuroligin 4 X-linked a): (Pharyngula:Prim-5, RNA in situ) PMID:20063411
- gria1a (glutamate ionotropic receptor AMPA type subunit 1a): (Pharyngula:Prim-5, RNA in situ) PMID:18224707
- plxna4 (plexin A4): (Segmentation:26+ somites, RNA in situ) PMID:16168718; (Pharyngula:Prim-15, RNA in situ) PMID:16168718
- gria3b (glutamate ionotropic receptor AMPA type subunit 3b): (Pharyngula:Prim-5, RNA in situ) PMID:18224707
- rab33a (RAB33A, member RAS oncogene family): (Pharyngula:Prim-25, RNA in situ) PMID:30755680; (Pharyngula:Prim-5, RNA in situ) PMID:30755680
- celsr3 (cadherin, EGF LAG seven-pass G-type receptor 3): (Segmentation:26+ somites, RNA in situ) PMID:35213071; (Pharyngula:Prim-15, RNA in situ) PMID:35213071
- ascl1a (achaete-scute family bHLH transcription factor 1a): (Pharyngula:Prim-5, RNA in situ) PMID:7813774
- gria1b (glutamate ionotropic receptor AMPA type subunit 1b): (Pharyngula:Prim-5, RNA in situ) PMID:18224707
- gria4a (glutamate ionotropic receptor AMPA type subunit 4a): (Pharyngula:Prim-5, RNA in situ) PMID:18224707
- robo2 (roundabout, axon guidance receptor, homolog 2 (Drosophila)): (Segmentation:26+ somites, RNA in situ) PMID:18061159
- isl1a (ISL LIM homeobox 1a): (Pharyngula:Prim-5, RNA in situ) PMID:16784739; (Pharyngula:Prim-5, RNA in situ) PMID:15081375

Identifier: ZFA:0007001
Synonyms: dorsal rostral cluster; dorsorostral cluster; drc
Parent terms: is a anatomical entity; is a portion of tissue; part of telencephalon
